Organism: Drosophila melanogaster
Source: Gene Ontology annotations
Aspect: biological process
Evidence codes: IEA electronic annotation

Genes annotated directly (1):
- Srp9 (Signal recognition particle 9): involved in, IEA

Further genes annotated to more specific terms (1):
Rack1

GO term: negative regulation of translational elongation
Any process that stops, prevents, or reduces the frequency, rate or extent of translational elongation.
Identifier: GO:0045900
Synonyms: down regulation of translational elongation; down-regulation of translational elongation; downregulation of translational elongation
Parent terms: is a regulation of translational elongation; is a negative regulation of translation
Regulates: negatively regulates translational elongation
Child terms with annotated genes: negative regulation of translational frameshifting (1)
